regulation of CD8-positive, alpha-beta T cell activation (GO:2001185)
Homo sapiens, miEAA, GO Annotations indirect mature

microRNAs (2):
hsa-miR-26b-5p hsa-miR-335-5p
